# actin binding (GO:0003779)

Organism: Rattus norvegicus
Source: miEAA, GO Annotations indirect mature

microRNAs (11):
rno-miR-26a-5p, rno-miR-181a-5p, rno-miR-21-5p, rno-miR-124-3p, rno-miR-187-3p, rno-miR-293-5p, rno-miR-338-3p, rno-miR-29c-3p, rno-miR-29b-3p, rno-miR-290, rno-miR-181d-3p
